Organism: Homo sapiens
Source: miEAA, miRTarBase mature

microRNAs (23):
hsa-miR-1-3p, hsa-miR-101-3p, hsa-miR-10a-5p, hsa-miR-127-5p, hsa-miR-1303, hsa-miR-183-3p, hsa-miR-216b-3p, hsa-miR-335-5p, hsa-miR-3928-5p, hsa-miR-423-3p, hsa-miR-4452, hsa-miR-4496, hsa-miR-4635, hsa-miR-4738-3p, hsa-miR-582-5p, hsa-miR-603, hsa-miR-6758-5p, hsa-miR-6806-3p, hsa-miR-6843-3p, hsa-miR-6848-3p, hsa-miR-6856-5p, hsa-miR-8485, hsa-miR-99b-5p

microRNA set: RNF213
